Transcription factor: Scr (Sex combs reduced)
Species: Drosophila melanogaster
Database: TFLink, small- and large-scale evidence

Targets (18):
- Arl4 (ADP ribosylation factor-like 4)
- bip2-RA
- Gat (GABA transporter)
- Ank (Ankyrin)
- lab (labial)
- Dyrk3 (Dual-specificity tyrosine phosphorylation-regulated kinase 3)
- CG33941 (uncharacterized protein)
- pan (pangolin)
- Cadps (Calcium-dependent secretion activator)
- CaMKII (Calcium/calmodulin-dependent protein kinase II)
- Taf3 (TBP-associated factor 3)
- PlexB (Plexin B)
- pho (pleiohomeotic)
- ey (eyeless)
- ci (cubitus interruptus)
- RpS3A (Ribosomal protein S3A)
- Sox102F (Sox102F)
- myo (myoglianin)
